Compound: balsalazide
Species: Homo sapiens
Database: DrugCentral

Targets (4):
- ALOX5 (arachidonate 5-lipoxygenase): inhibitor; mechanism of action; enzyme
- PPARG (peroxisome proliferator activated receptor gamma): agonist; mechanism of action; nuclear hormone receptor
- PTGS1 (prostaglandin-endoperoxide synthase 1): inhibitor; mechanism of action; enzyme
- PTGS2 (prostaglandin-endoperoxide synthase 2): inhibitor; mechanism of action; enzyme
